lateral mesenchyme derived from mesoderm
Danio rerio, Alliance of Genome Resources curated wild-type expression

Identifier: ZFA:0000905
Parent terms: is a trunk mesenchyme
Aspect: zebrafish anatomy

Genes expressed here (3):
- ccnb1 (cyclin B1): (Segmentation:20-25 somites, RNA in situ)
- wu:fb78b11 (wu:fb78b11): (Segmentation:5-9 somites, RNA in situ)
- fzd7b (frizzled class receptor 7b): (Segmentation:14-19 somites, RNA in situ)
